PMC5840266-41598 2018 22384 MOESM13 ESM.xlsx-UBR7 KD significant-Unnamed 23 AR
Homo sapiens, Enrichr library Rummagene transcription factors

Study: PMC5840266
Set type: gene sets mined from supplementary tables of open-access papers
Resource: https://rummagene.com/

Genes (475):
ABHD10, ABI2, ACADM, ACADSB, ACBD6, ACO2, ACP2, ACTG1, ACTR5, ADSS2, AGO1, AGRN, AK4, AK4P3, AKR7A2, AKR7A3, AKR7L, ALDH2, ALDH5A1, ALDOC, ANKHD1, ANKHD1-EIF4EBP3, ANLN, ANP32B, AP3S2,
APLF, APP, APRT, ARHGEF18, ARHGEF2, ARL3, ARL6IP4, ARMCX1, ARMCX2, ARPC1B, AS3MT, ASRGL1, ATM, ATP1B1, ATP5F1C, ATP5IF1, ATP5MG, ATP5MGL, ATP6V0C, BABAM1, BABAM2, BAX, BAZ1B, BCAS2, BCL2L12,
BDH1, BIN1, BLOC1S1, BLOC1S4, BSG, BST2, C1QBP, C2CD5, CASC3, CBFB, CCDC134, CCDC86, CCDC9, CD9, CDC26, CDK11A, CDK11B, CDK16, CENPM, CEP350, CHD1L, CHML, CHTF8, CISD2, CKAP2,
CKB, CKS2, CLIC1, CLPP, CNIH4, CNOT7, CNOT8, CNPY4, COL18A1, COL4A2, CORO7, COX4I1, CPT2, CTNNA1, CTPS2, CWC27, DAXX, DCTD, DDR1, DERA, DERPC, DMAC2L, DNAJB11, DNPEP, DSCC1,
DUS2, EBP, EEF2, EEF2K, EFHD1, EIF1, EIF2B2, EIF2S1, EIF3G, EIF4EBP2, EIF6, ELMO2, ELOB, ELOC, EP300, ERC1, ERCC2, ERF, ETF1, EXOSC7, FABP5, FABP5P3, FADS2, FAM3C, FAM50A,
FANCI, FASTKD4, FDFT1, FDXR, FGF2, FIS1, FKBP1A, FKBP1C, FMR1, FN3KRP, FREM2, FTH1, GAA, GABARAPL2, GABRB3, GATD1, GCA, GET3, GET4, GGPS1, GJA1, GLE1, GLOD4, GLYR1, GMEB1,
GNB4, GNL1, GNL2, GORASP2, GRK2, GRPEL2, GSTM2, GSTZ1, GYG1, HACD3, HAUS2, HAUS5, HDAC7, HDGFL3, HDHD2, HEXIM1, HIBADH, HM13, HMGN1, HMGN2, HNRNPK, HP1BP3, HSD17B12, HSPA9, HSPB1,
HSPG2, IDH2, IDH3A, IFT27, IGFBP2, IGSF8, IK, INTS14, IPO11, IPO9, IQGAP2, IRF2BPL, ISG15, ITGA6, ITGB1, KCTD15, KEAP1, KIF18B, KPNA6, KYAT3, LAMA1, LAMB1, LAMC1, LAMP1, LAMTOR3,
LGALS1, LGALS3BP, LGMN, LIMD2, LIPA, LLPH, LRPAP1, LRPPRC, LRRC20, LRRC40, LSM12, LSM3, LYPLA2, MAEA, MAP2K6, MAP4, MAPK9, MARCKSL1, MAT2A, MCFD2, MED11, MED29, MED9, METAP2, METTL1,
MEX3A, MGMT, MIF, MMS19, MOB1A, MOGS, MPHOSPH6, MPI, MPP2, MRPL17, MRPL22, MRPS18B, MRPS5, MRPS9, MRTFB, MYCBP, MYO1C, NAA20, NAA30, NAA50, NAF1, NAV2, NAXE, NCOA5, NDE1,
NDUFAB1, NDUFAF7, NDUFV1, NID1, NID2, NIPBL, NIPSNAP1, NOL6, NOLC1, NOP16, NOP53, NOP56, NOS1AP, NOSIP, NOVA2, NQO2, NUCB1, NUDT16L1, NUDT21, NUMB, NUP107, NUP210, OGDH, OXCT1, OXSR1,
P3H1, PAK1IP1, PBDC1, PCLO, PDAP1, PDCD2L, PDCD4, PDK3, PEPD, PES1, PFKL, PFN2, PGK1, PGLS, PGP, PHACTR4, PHB1, PHGDH, PHIP, PICALM, PIGS, PIK3C3, PLA2G15, PLOD2, PLS1,
POFUT1, POFUT2, POLD3, POLDIP3, POLE2, POLR2I, POLR2K, PPIE, PPIL4, PPP4R1, PPP6R2, PPT1, PRCC, PRDX5, PRIM1, PRKCI, PRPF8, PRPS2, PSAP, PTMA, PTPRA, PYCARD, PYCR1, PYGL, RAB11FIP1,
RAB1B, RAB1C, RAB21, RAB3D, RABEP2, RABEPK, RABGGTA, RABL6, RAD1, RBM12B, RBM15B, RBM22, RBM27, RBM39, RBM7, RCHY1, RHEB, RHOT2, RIF1, RMP64, RPF1, RPF2, RPL17, RPL21, RPL22L1,
RPL27A, RPLP2, RPN2, RPRD1A, RPS10, RPS6KB1, RPS8, RPUSD2, RSU1, S100A13, S100A16, SACM1L, SALL2, SCAF8, SDC4, SDF2L1, SDHA, SDHB, SEC24A, SEC63, SELENBP1, SEMA4B, SEPHS1, SF3A1, SGTA,
SH3BGRL, SHOC2, SHTN1, SLC38A2, SLC6A6, SMAP1, SNAP23, SNAPIN, SNRPA, SNRPB2, SNX15, SNX5, SNX6, SNX7, SNX9, SORBS2, SPARC, SPATS2L, SRGAP2, SRP54, SRPK2, SRSF5, SRSF6, SSU72, STMN1,
SUDS3, SUMF2, SUMO2, SUMO3, SUPV3L1, SYAP1, TACO1, TAGLN2, TAOK1, TCOF1, TECPR2, TERF2, TF, TGS1, TIGAR, TIMM44, TLE3, TM9SF3, TMA16, TMED7, TMED7-TICAM2, TMEM43, TMPO, TPD52L2, TPI1,
TPM1, TRAPPC8, TRIM56, TRIM71, TRIP13, TSTD1, TXNDC5, UBL4A, UBQLN4, UBR7, UBTF, UCHL5, UFM1, UQCRC2, UQCRH, UQCRHL, URM1, USP11, USP13, UTP3, VASP, VDAC2, VDAC3, VIM, VKORC1L1,
VPS13C, VPS37A, VSNL1, VWA5A, WDFY1, WDR5, WRN, XRCC1, XRCC6, YAP1, YES1, YTHDC2, ZFAND6, ZFR, ZHX2, ZMAT2, ZMIZ1, ZNF207, ZNF217, ZNF281, ZNF423, ZNF451, ZPR1, ZRANB2, ZYX
